microRNA set: Dual Incision in GG-NER
Species: Homo sapiens
Database: miEAA, miRPathDB Reactome mature

microRNAs (11):
hsa-miR-653-5p, hsa-miR-301a-3p, hsa-miR-454-3p, hsa-miR-301b-3p, hsa-miR-193b-3p, hsa-miR-4295, hsa-miR-130a-3p, hsa-miR-615-3p, hsa-miR-3666, hsa-miR-544b, hsa-miR-130b-3p
